GO term: phosphatidylinositol phosphate phosphatase activity
Species: Canis lupus familiaris
Database: Gene Ontology annotations
Description: Catalysis of the reaction: phosphatidylinositol phosphate(n) + H2O = phosphatidylinositol phosphate(n-1) + phosphate. This reaction is the removal of a phosphate group from a phosphatidylinositol phosphate.
Identifier: GO:0052866
Synonyms: phosphoinositide phosphatase activity
Parent terms: is a phosphatase activity
Child terms with annotated genes: phosphatidylinositol bisphosphate phosphatase activity (23); phosphatidylinositol trisphosphate phosphatase activity (11); phosphatidylinositol phosphate 5-phosphatase activity (12); phosphatidylinositol phosphate 4-phosphatase activity (6); phosphatidylinositol monophosphate phosphatase activity (12)
Aspect: molecular function
Evidence codes: IEA electronic annotation

Genes annotated directly: enables, IEA (4):
PTEN, MTMR7, MTMR1, MTMR2

Further genes annotated to more specific terms (24):
- MTMR4 (myotubularin related protein 4)
- MTMR3 (myotubularin related protein 3)
- INPP5K (inositol polyphosphate-5-phosphatase K)
- FIG4 (FIG4 phosphoinositide 5-phosphatase)
- PTPMT1 (protein tyrosine phosphatase mitochondrial 1)
- INPP4A (inositol polyphosphate-4-phosphatase type I A)
- INPP4B (inositol polyphosphate-4-phosphatase type II B)
- MTMR14 (myotubularin related protein 14)
- INPP5J (inositol polyphosphate-5-phosphatase J)
- INPP5F (inositol polyphosphate-5-phosphatase F)
- SACM1L (SAC1 like phosphatidylinositide phosphatase)
- LOC606856 (phosphatidylinositol 3,4,5-trisphosphate 3-phosphatase TPTE2)
- INPP5D (inositol polyphosphate-5-phosphatase D)
- INPPL1 (inositol polyphosphate phosphatase like 1)
- PIP4P2 (phosphatidylinositol-4,5-bisphosphate 4-phosphatase 2)
- MTMR6 (myotubularin related protein 6)
- INPP5B (inositol polyphosphate-5-phosphatase B)
- PTPRQ (protein tyrosine phosphatase receptor type Q)
- OCRL (OCRL inositol polyphosphate-5-phosphatase)
- SYNJ1 (synaptojanin 1)
- PIP4P1 (phosphatidylinositol-4,5-bisphosphate 4-phosphatase 1)
- MTM1 (myotubularin 1)
- INPP5E (inositol polyphosphate-5-phosphatase E)
- SYNJ2 (synaptojanin 2)
